Gene set: RPS22A
Species: Saccharomyces cerevisiae
Database: YeastEnrichr library PPI Hubs BioGRID 2018
Set type: interaction partners of the named gene

Genes (67):
- SRO9 (Sro9p)
- SMU2 (Smu2p)
- TEF1 (translation elongation factor EF-1 alpha)
- PFK2 (6-phosphofructokinase subunit beta)
- TIF35 (translation initiation factor eIF3 core subunit g)
- PRP43 (DEAH-box ATP-dependent RNA helicase PRP43)
- IXR1 (DNA-binding transcription repressor IXR1)
- STO1 (Sto1p)
- PAT1 (deadenylation-dependent mRNA-decapping factor PAT1)
- RRP17 (rRNA-processing protein RRP17)
- SCP160 (Scp160p)
- RIO2 (protein kinase RIO2)
- SSB2 (Hsp70 family ATPase SSB2)
- RRB1 (ribosome biosynthesis protein RRB1)
- IMPACT
- TEF2 (translation elongation factor EF-1 alpha)
- GCN2 (serine/threonine-protein kinase GCN2)
- YIH1 (Yih1p)
- HOG1 (mitogen-activated protein kinase HOG1)
- UTP10 (snoRNA-binding rRNA-processing protein UTP10)
- DBP8 (ATP-dependent RNA helicase DBP8)
- SBP1 (Sbp1p)
- SKI3 (SKI complex subunit tetratricopeptide repeat protein SKI3)
- PUF3 (mRNA-binding protein PUF3)
- RPB3 (DNA-directed RNA polymerase II core subunit RPB3)
- HYP2 (translation elongation factor eIF-5A)
- URB1 (Urb1p)
- FAP7 (nucleoside-triphosphatase)
- LTV1 (ribosome biogenesis protein LTV1)
- SPB4 (ATP-dependent RNA helicase SPB4)
- PUF2 (Puf2p)
- BRE5 (Bre5p)
- SSZ1 (ribosome-associated complex protein SSZ1)
- NOC4 (ribosome biosynthesis protein NOC4)
- GIS2 (mRNA-binding translational activator GIS2)
- HSP82 (Hsp90 family chaperone HSP82)
- NAF1 (RNA-binding snoRNP assembly protein)
- CIC1 (Cic1p)
- PRT1 (translation initiation factor eIF3 core subunit b)
- ERG13 (hydroxymethylglutaryl-CoA synthase)
- RPN1 (proteasome regulatory particle base subunit RPN1)
- GCN1 (Gcn1p)
- GLC7 (type 1 serine/threonine-protein phosphatase catalytic subunit GLC7)
- DHH1 (DExD/H-box ATP-dependent RNA helicase DHH1)
- RPT5 (proteasome regulatory particle base subunit RPT5)
- RPG1 (translation initiation factor eIF3 core subunit a)
- RPS0A (40S ribosomal protein uS2 RPS0A)
- NIP1 (translation initiation factor eIF3 core subunit c)
- HRR25 (serine/threonine protein kinase HRR25)
- KRR1 (ribosome biosynthesis protein KRR1)
- YEF3 (translation elongation factor EF-3)
- DSN1 (MIND complex subunit DSN1)
- TIF4631 (translation initiation factor eIF4G)
- TMA46 (translation machinery-associated protein TMA46)
- RLP7 (Rlp7p)
- TSR1 (small subunit rRNA maturation protein TSR1)
- TMA108 (Tma108p)
- FUN12 (translation initiation factor eIF5B)
- RPL16A (60S ribosomal protein uL13 RPL16A)
- LSM1 (Lsm1p)
- UTP22 (rRNA-processing protein UTP22)
- UBP3 (mRNA-binding ubiquitin-specific protease UBP3)
- TIF5 (translation initiation factor eIF5)
- RPN11 (proteasome regulatory particle lid subunit RPN11)
- PWP2 (snoRNA-binding rRNA-processing protein PWP2)
- BFR1 (Bfr1p)
- SLF1 (Slf1p)
